Gene list: PMC5360034-12943 2017 619 MOESM4 ESM.xls-up-GENE NAME
Species: Homo sapiens
Database: Enrichr library Rummagene signatures
Study: PMC5360034
Set type: gene sets mined from supplementary tables of open-access papers
Resource: https://rummagene.com/

Labelled up (172):
KDELR1, GGA1, NR1I3, EPN1, PPP2R1A, TMEM131, FAR2, ENTPD4, DDX12P, EMP2, TRMT10C, MPZL1, SLC39A10, LCOR, TMEM266, ZDHHC8, AP3M2, LRRC57, TMEM135, APOL1, UBE2J2, GDA, RAB12, ZMYND15, CHST6,
TRIM58, TMEM63A, ADAMTS10, SNRPA, BET1L, ABLIM1, R3HDM2, UTS2B, RPS6KB2, BLOC1S6, MEX3D, USP36, SERPINC1, PIBF1, DDX11L8, DRD3, CAMKK1, DDX11, ANGPTL4, ABL1, SLAIN2, SLC35E3, SLC11A2, MPIG6B, RUNDC1,
PARPBP, SLC13A2, PCGF5, DTNBP1, JADE1, SF3A1, SUMF1, KAT7, PLEKHM2, NUP58, PTPN11, PCTP, CCDC97, WHAMM, GRN, HAUS6, PER2, KLC3, ADGRA3, FGF9, BICRAL, WASHC4, H2AC8, SLC15A1, TBCCD1,
CLDN15, PCNT, OR52I2, JUN, AJUBA, LRP11, CA1, ASRGL1, IFT27, LYPLA1, MFGE8, ZNF655, CAVIN1, EIF5A, GEMIN4, SCAMP3, ACTN4, DGLUCY, FGF11, ATL2, WDR62, RRM2, TOMM70, RSBN1L, USP48,
SAYSD1, PHF12, DNAJB14, AGTRAP, ZAN, SUMF2, SMARCD2, MCOLN2, ACTR2, ZSCAN26, FLOT2, FCSK, CREM, PALD1, TSSC4, SYT12, DTX2, SMAD3, TRIO, AP1B1, CRCP, OR52I1, ZSCAN2, BOP1, MINK1,
IL13RA1, CARD10, UBE2G2, NOC4L, NRBF2, CTDP1, APOL2, PPM1A, AEN, DEGS1, ECSIT, KRT6B, MED15, MAP2K3, JARID2, ITGA7, TP53, CTH, EIF5AL1, OTOG, ALG12, WRAP73, PLEKHA2, TRIM50, SGK1,
LRCH4, CAPN10, CCDC57, SMG5, ENDOD1, KIAA0586, MC1R, NPM2, PPP1R3B, ZNF280B, KRT6C, NAP1L4, B3GNT2, CHST5, EHF, TMEM38A, KRT6A, ZDHHC2, CACNA1E, BTBD10, LYPLA2, H2AC4
